OLIG3 (oligodendrocyte transcription factor 3)
Homo sapiens, ChEA3 tissue library, retina

Content: genes co-expressed with the factor in samples of this tissue

Co-expressed genes (300):
NEUROD6, AMBN, KRTAP4-1, TNXA, GPR50, OLIG1, POU3F4, RP11-88I21.1, CABP7, GFY, THRB, TRPC5, DLK1, NPFFR2, PHOX2A, GLRA4, CACNG6, IGFBPL1, DBX1, NIFKP8, SSTR2, TMEM31, HOXB1, PCDHB2, PCDHGB6,
GNG8, RP11-561C5.1, SERPINI2, HOXB8, HOXC4, NTS, SUSD2, CTD-2005D20.1, RP11-580J4.1, EPHA7, SULT1E1, OR8G3, CHRNA5, RP11-746M1.2, RP11-640I15.2, RP11-78F17.3, NPHS1, SERAC1, RP11-290L1.6, DPP3P2, AC090774.2, EGR2, RP11-366M4.19, EIF2AK3, GALP,
NXPH4, KB-1125A3.13, VXN, HMGN1P32, CHODL, HOXA1, SOX21, RP11-83M16.4, P2RX2, DLL3, SSX19P, RP1-138B7.6, PCDHB16, SLC6A5, CYP26A1, RPL18P11, FGF4, POM121L9P, PRKCG, TRBV2, ANO1, SYT4, BTG2, RP11-156J23.1, NTF3,
PAX7, PPP1R17, TRAV2, RP1-188K17.2, ACTRT2, PFKFB4, SIM1, STRADB, GPC3, SSU72L3, ZHX1, RGPD2, AC018641.7, IFT57, IGLJ5, RP1-73A14.2, PXT1, REM2, RP11-350D17.3, DUXAP11, INSM1, GRK3, RP11-83M16.3, RCOR2, EIF3IP1,
TRBV4-3, RP11-363G10.3, ELOCP20, RP4-595K12.2, DPP10, IFNL2, AL109927.1, MRPL50P1, INS-IGF2, OR4G3P, GDPD1, CCDC183, HMGN1P33, TXNP4, RP11-344E13.1, CIB4, DUTP4, ROBO2, LMAN1, CTD-2206N4.1, RP11-392A14.9, RSL24D1P5, CTC-412M14.6, MARK3, LHX5,
RP11-135M8__A.1, FOXG1, ARSF, PCDHA6, KHDC3L, TRIM62, CLXN, RPS27P1, NHLH1, TMEM132E, CSN1S1, CHRNA1, PLPPR4, RHOXF1P2, KLHL15, CASP3, ATP4A, MCC, SVBP, IGKV2OR2-7, IGKV2OR2-7D, NPAS4, BMPR1B, EVX2, SYNGR4,
SCP2D1, KIRREL2, DEFB104A, ADAMTS20, ARID3B, AF196972.4, INSIG2, SYCP2L, RP11-380I10.2, AC019178.3, BNIP3P19, PHF21B, SIRT1, MROH4P, HMGN1P13, ARL5B, KCNH6, EGR1, TRHR, OTOF, RYBP, XCL1, PACC1, TMED10P2, CHRNB4,
SIGLEC28P, PEG10, HOXB9, RND2, FAM162A, OR4G1P, KRTAP19-1, MYCL, AC013262.1, SCARB2, OR7L1P, ASNSP3, CCDC6, CDK5R1, RERG, GDF3, C1orf52, SRF, H1-0, RP11-1006G14.3, HMGN5, CLDN6, PRODH2, ZNF689, PRDM1,
KIF12, RP11-160C18.2, DCT, LBX1, E2F6P4, PDK1, ELAPOR2, HRC, SKA2, TRAK2, SPTY2D1, CTD-2161E19.1, CH17-8C20.5, RP11-640N20.9, RP13-585F24.1, BMS1P13, OR8A3P, RP11-124G5.2, IGFBP2, FOXA2, MYCLP1, SMTNL2, SYT7, RTL4, CFAP144,
TLR9, TBX10, SMIM22, KLF2P1, RBP4, UBE2J1, OLIG2, KDM3A, C20orf96, KLHL35, AC254995.1, RP11-958J22.2, DNM1P30, SH2D3C, ABC12-47964100C23.1, TP53INP2, ZNF669, PDE4C, PTGER3, CDRT15P2, TCAF1, CBFA2T3, LCA5, GUCY1A2, LYZL1,
EPS8L3, DCX, TP53INP1, CTD-3187F8.12, FGF19, IFNA5, BNIP3, ZNF93, YWHAZ, CDON, GPR15, PPP6C, CPXM1, CAPN6, RP3-423B22.5, TCEAL7, GSX1, CH17-140K24.5, PLP1, CILK1, CTD-2561J22.2, CRISP3, SHD, RP1-232L22__B.1, CPT1B,
SEPTIN14P8, MBIP, SPATA8, RIOK3, BTF3L4, KRTAP3-3, GABBR2, INSYN2A, CERKL, LLNLF-191C12.1, SEMA6B, SPAG1, AF038458.4, ENY2, RP11-540B6.3, UBA5, SYK, SINHCAF, APOC3, SPTSSA, CTB-113I20.1, RP11-498D10.8, HIC2, TMEM167A, RP11-478B11.2
